ERN2 (endoplasmic reticulum to nucleus signaling 2)
Homo sapiens, KEA3, GTEx.coexp library

Content: genes co-expressed with the kinase across GTEx samples

Co-expressed genes (300):
ABHD17C, ABHD3, ACSL5, ADAM28, ADH1C, ADTRP, AGR2, AGR3, AHCYL2, AKR1B10, AKR1C3, AMN, ANKDD1B, ANKRD40CL, ANKS4B, ANXA10, AOC1, AP1M2, ARHGEF16, ARL14, ARSD, ATOH1, ATP10B, ATP2A3, ATP2C2,
ATP4A, ATP8B1, B3GALT5, B3GNT3, B3GNT6, B3GNT7, B4GALNT2, B4GALNT3, BAIAP2L1, BAIAP2L2, BCL2L15, BEST2, BEST4, C1orf210, C9orf152, CA2, CA7, CA9, CALML4, CANT1, CAPN13, CAPN5, CAPN8, CAPN9, CASP6,
CASP7, CBLIF, CD164, CD2AP, CDC42EP5, CDH17, CDKN2B-AS1, CDX1, CDX2, CEACAM1, CEACAM5, CEACAM7, CES3, CGN, CHP1, CHST5, CLCA1, CLDN18, CLDN23, CLDN3, CLDN7, CLIC6, CLRN3, CNNM4, COLCA1,
CORO1B, COXFA4L3, CRACR2B, CREB3L1, CTSE, CYP2S1, CYSTM1, DNM2, DQX1, DSG2, EFNA2, ELF3, ENTPD5, ENTPD8, EPCAM, EPHA10, EPHB2, EPS8L3, ETHE1, ETNK1, F2RL1, FABP1, FAM177B, FAM3D, FER1L4,
FER1L6, FOXH1, FRMD1, FUCA1, FUT2, FXYD3, FZD5, GAK, GAL3ST2, GALE, GALNT12, GALNT3, GALNT4, GALNT6, GALNT7, GAU1, GCNT3, GKN1, GKN2, GLOD5, GMDS, GOLM1, GPA33, GPR35, GPR39,
GPX2, GUCY2C, HDAC1, HEPACAM2, HHLA2, HMGCS2, HNF1A-AS1, HNF4A, HOXB9, HSD11B2, HTR3E, IHH, ISX, JCHAIN, KRT18, KRT19, KRT20, KRT8, KRTCAP3, LEFTY1, LGALS3, LGALS4, LGALS9, LGALS9C, LINC00365,
LINC01133, LINC01342, LINC01559, LINC01637, LINC01842, LINC01843, LINC02023, LINC02313, LINC02441, LIPH, LLGL2, LRRC19, LRRC31, LSR, MARVELD3, MBOAT1, MECOM, MGAT4B, MIER3, MIR3131, MIR429, MISP, MISP3, MOGAT3, MS4A12,
MST1R, MTMR11, MUC1, MUC12, MUC13, MUC2, MUC4, MUC5AC, MUC6, MVP, MYO7B, NANS, NHERF4, NOX1, NXPE1, NXPE2, NXPE4, OMP, OSBPL7, OTOP2, PAX4, PGC, PGCKA1, PHGR1, PIGR,
PIGZ, PLA2G10, PLEKHJ1, PLPP2, PLS1, PPP1R14D, PRELID2, PRKAB1, PROM1, PRR15, PRR15L, PRSS8, PSCA, PTGDR2, PTPRH, PYY, R3HDML, RASSF6, RASSF7, RBM47, REP15, RETNLB, RFLNA, RHPN2, RXFP4,
SACK1E, SATB2, SATB2-AS1, SCAMP2, SCNN1B, SEL1L3, SELENBP1, SEMA4G, SERINC2, SGSM3, SHROOM3, SLC25A5, SLC26A2, SLC26A3, SLC26A6, SLC35A3, SLC35D2, SLC37A1, SLC44A3, SLC44A3-AS1, SLC44A4, SLC67A1-AS, SLC9A1, SLC9A2, SLC9A3,
SLC9A4, SMIM22, SMIM31, SMPD3, SMPDL3B, SQOR, ST14, ST6GALNAC1, STARD10, STX19, STYK1, SUCLG2, SULT1B1, SULT1C2, SYNPR-AS1, TDP2, TFF1, TFF2, TJP3, TM9SF3, TMC4, TMC5, TMEM171, TMEM238L, TMEM45B,
TMEM54, TMEM92, TMPRSS2, TNFRSF11A, TOX3, TPSG1, TRABD2A, TRIM31, TRIM31-AS1, TRPM4, TSPAN1, TSPAN8, TST, TUBAL3, UGT1A10, UGT2A3, UGT2B17, URAD, USH1C, VIL1, VILL, VSIG1, VSIG2, ZG16, ZNF69
